PCNA complex
Canis lupus familiaris, Gene Ontology annotations

A protein complex composed of three identical PCNA monomers, each comprising two similar domains, which are joined in a head-to-tail arrangement to form a homotrimer. Forms a ring-like structure in solution, with a central hole sufficiently large to accommodate the double helix of DNA. Originally characterized as a DNA sliding clamp for replicative DNA polymerases and as an essential component of the replisome, and has also been shown to be involved in other processes including Okazaki fragment processing, DNA repair, translesion DNA synthesis, DNA methylation, chromatin remodeling and cell cycle regulation.

Identifier: GO:0043626
Synonyms: PCNA homotrimer; proliferating cell nuclear antigen complex
Parent terms: is a DNA polymerase processivity factor complex; is a nuclear protein-containing complex
Aspect: cellular component
Evidence codes: IBA biological aspect of ancestor; IEA electronic annotation

Genes annotated directly (1):
- PCNA (proliferating cell nuclear antigen): part of, IBA; IEA
